L689560
Homo sapiens, Probes & Drugs

Targets (5):
- GRIN2A (glutamate ionotropic receptor NMDA type subunit 2A): antagonist
- GRIN2C (glutamate ionotropic receptor NMDA type subunit 2C): antagonist
- GRIN2B (glutamate ionotropic receptor NMDA type subunit 2B): antagonist
- GRIN1 (glutamate ionotropic receptor NMDA type subunit 1): antagonist; biochemical pActivity 8.13
- GRIN2D (glutamate ionotropic receptor NMDA type subunit 2D): antagonist
